# GO0008234 cysteine type peptidase activity

Organism: Mus musculus
Source: miEAA, miRWalk GO mature

microRNAs (28):
mmu-miR-15a-5p, mmu-miR-9-5p, mmu-miR-29c-3p, mmu-miR-375-3p, mmu-miR-541-5p, mmu-miR-503-5p, mmu-miR-324-3p, mmu-miR-758-3p, mmu-miR-181b-5p, mmu-miR-124-3p, mmu-miR-425-5p, mmu-miR-34b-5p, mmu-miR-19b-3p, mmu-miR-340-5p, mmu-miR-17-5p, mmu-miR-24-3p, mmu-miR-133a-3p, mmu-miR-149-5p, mmu-miR-26a-5p, mmu-miR-136-5p, mmu-miR-362-5p, mmu-miR-297a-5p, mmu-miR-301b-3p, mmu-miR-181a-5p, mmu-miR-30e-5p,
mmu-let-7b-5p, mmu-miR-7b-5p, mmu-miR-223-3p
